GO term: Rab-protein geranylgeranyltransferase complex
Species: Xenopus tropicalis
Database: Gene Ontology annotations
Description: An protein-containing complex which catalyzes of the transfer of a geranyl-geranyl group from geranylgeranyl pyrophosphate to a Rab protein. In mammals it is composed of an alpha and a beta subunit, and associates with an accessory protein Rep (Rab escort protein).
Identifier: GO:0005968
Synonyms: GGTase-II complex; Rab geranylgeranyltransferase complex; RabGGTase complex
Parent terms: is a transferase complex; part of cytoplasm
Aspect: cellular component
Evidence codes: IBA biological aspect of ancestor; IEA electronic annotation

Genes annotated directly (3):
- chm (choroideremia (Rab escort protein 1)): part of, IEA; IBA
- rabggtb (Rab geranylgeranyltransferase subunit beta): part of, IEA
- rabggta (Rab geranylgeranyltransferase subunit alpha): part of, IBA
